# abnormally deep median sulcus of tongue

Organism: Mus musculus
Source: Mouse Genome Informatics, Mammalian Phenotype annotations of single-gene genotypes

increased depth of the median groove that extends from the tip of the tongue to the foramen cecum and divides the dorsum of the tongue into right and left halves

Genes whose perturbation gives this phenotype (1):
- Sh3pxd2a (SH3 and PX domains 2A): Sh3pxd2a<tm1b(EUCOMM)Wtsi>/Sh3pxd2a<tm1b(EUCOMM)Wtsi>

Identifier: MP:0013965
Synonyms: abnormally deep median groove of tongue; abnormally deep median longitudinal raphe of tongue
Parent terms: is a abnormal median sulcus of tongue morphology
